retinitis pigmentosa 73
Drosophila melanogaster, Alliance of Genome Resources disease annotations

A retinitis pigmentosa that has material basis in mutation in the HGSNAT gene on chromosome 8p11.

Identifier: DOID:0110389
Synonyms: RP73
Parent terms: is a autosomal recessive disease; is a retinitis pigmentosa
Evidence codes: IEA electronic annotation

Associated genes (1):
- Hgsnat (Heparan-alpha-glucosaminide N-acetyltransferase): implicated via orthology, IEA based on HGSNAT (Hsa)
